SRC (SRC proto-oncogene, non-receptor tyrosine kinase)
Homo sapiens, KEA3, PIPs library

Content: binding partners predicted by PIPs

Interacting proteins (104):
ABL1, ABL2, APC, B2M, BLNK, BMX, BTK, CAV1, CBL, CBLB, CDC25A, CREBBP, CRKL, CSK, CTTN, DOK1, EFNB1, EFNB2, EGFR, EPHA4, EPHB1, EPHB2, EPHB4, EPHB6, EPOR,
ERBB2, ERBB3, FER, FGR, FLT1, FRS3, FYN, GIT2, GNA12, GRAP, GRB10, GRB2, GRIN2A, GSK3A, HCK, HCLS1, IGF1R, IKBKE, IL2RB, INSL3, INSR, ITK, JAK1, JAK2, KDR,
KIT, KLK3, LCK, LCP2, LYN, MAP2K1, MAP2K2, MAPK3, MATK, NCK1, NCK2, NRAS, PARD6A, PDGFRA, PDGFRB, PDPK1, PIK3R2, PPID, PRKCA, PRKCE, PRKCG, PTK2B, PTK6, PTPN12, PTPN2,
PTPN6, RAF1, RASA1, RELA, RIN1, SH2B3, SH3BP2, SHC3, SLA2, SLC9A3, SOCS3, SOS1, STAT1, STAT3, STAT5A, STAT5B, STAT6, SYK, TEC, TESK1, TYK2, VAV1, VEGFD, WAS, WASL,
WIPF1, YES1, YWHAB, ZAP70
